GO term: formin-nucleated actin cable assembly
Species: Rattus norvegicus
Database: Gene Ontology annotations
Description: The aggregation, arrangement and bonding together of a set of components to form a formin-nucleated actin cable. A formin-nucleated actin cable is an actin filament bundle that consists of short filaments organized into bundles of uniform polarity, and is nucleated by formins.
Identifier: GO:0070649
Synonyms: formin-nucleated actin cable formation
Parent terms: is a parallel actin filament bundle assembly; is a formin-nucleated actin cable organization
Aspect: biological process
Evidence codes: IBA biological aspect of ancestor; IEA electronic annotation; ISO sequence orthology

Genes annotated directly (4):
- Fmn1 (formin 1): involved in, IBA
- Fmn2 (formin 2): involved in, IEA; ISO
- Spire1 (spire-type actin nucleation factor 1): involved in, IEA; ISO
- Spire2 (spire-type actin nucleation factor 2): involved in, IEA; ISO
